Organism: Homo sapiens
Source: Harmonizome dataset GO Biological Process Annotations 2025
Set type: biological process
Association: gene-biological process associations from curated gene annotations
Measurement: association by literature curation

Genes (88):
ANO6, ASIC1, ASIC2, ASIC3, ASIC4, ASIC5, ATP12A, ATP1A2, ATP1A3, ATP1A4, ATP1B1, ATP1B2, ATP1B3, ATP4A, ATP4B, FXYD2, GPRIN1, GRIN2A, HCN1, HCN2, HCN3, HCN4, KCNK1, NALCN, PKD2L1,
PRKD2, SCN10A, SCN11A, SCN1A, SCN1B, SCN2A, SCN3A, SCN3B, SCN4A, SCN4B, SCN5A, SCN7A, SCN8A, SCN9A, SCNN1A, SCNN1B, SCNN1D, SCNN1G, SLC12A1, SLC12A2, SLC12A3, SLC24A1, SLC24A3, SLC24A4, SLC4A4,
SLC4A8, SLC4A9, SLC5A1, SLC5A2, SLC6A1, SLC6A11, SLC6A12, SLC6A13, SLC6A14, SLC6A15, SLC6A16, SLC6A17, SLC6A18, SLC6A19, SLC6A2, SLC6A20, SLC6A3, SLC6A4, SLC6A5, SLC6A6, SLC6A7, SLC6A8, SLC6A9, SLC8A1, SLC8A2,
SLC8A3, SLC9A1, SLC9A2, SLC9A3, SLC9A4, SLC9A5, SLC9A7, SLC9A8, SLC9A9, SLC9C1, SLC9C2, TPCN2, TRPM4

Set: sodium ion transmembrane transport
A process in which a sodium ion is transported from one side of a membrane to the other by means of some agent such as a transporter or pore. (Gene Ontology, GO_0035725)
Link: http://amigo.geneontology.org/amigo/term/GO:0035725
